Set: Vitamin D deficiency
Species: Homo sapiens
Database: Enrichr library PheWeb 2019
Set type: genes mapped to variants associated with a trait
Resource: http://pheweb.sph.umich.edu/

Genes (27):
AC008271.1, ACTR8, CABLES2, CADM2, DTL, GRM7, GSC, HS6ST1, IL17RB, INTS7, KIF26B, LAMA5, NCAM2, NEFM, RBPMS, RPS21, RRAS2, SELENOK, SFXN1, SLC39A10, SLC8A3, SORCS2, TRIB1, TSNARE1, VEGFC,
WDR72, ZNF648
